GO term: negative regulation of myotube differentiation
Species: Gallus gallus
Database: Gene Ontology annotations
Description: Any process that decreases the frequency, rate or extent of myotube differentiation. Myotube differentiation is the process in which a relatively unspecialized cell acquires specialized features of a myotube cell. Myotubes are multinucleated cells that are formed when proliferating myoblasts exit the cell cycle, differentiate and fuse.
Identifier: GO:0010832
Parent terms: is a regulation of myotube differentiation; is a negative regulation of striated muscle cell differentiation
Regulates: negatively regulates myotube differentiation
Aspect: biological process
Evidence codes: IEA electronic annotation

Genes annotated directly: involved in, IEA (5):
- CCN3 (cellular communication network factor 3)
- BHLHA15 (basic helix-loop-helix family member a15)
- BHLHE41 (basic helix-loop-helix family member e41)
- NOTCH1 (notch 1)
- NKX2-5 (NK2 homeobox 5)
